Gene list: germ cell compartment expansion variant WBPhenotype:0001980
Species: Caenorhabditis elegans
Database: WormEnrichr library Phenotypes WormBase 2018
Set type: genes associated with a phenotype

Genes (435):
aars-2, abcf-1, acs-1, act-5, adr-1, air-1, algn-2, ani-2, apb-1, apc-1, arf-1, arf-5, arp-11, atad-3, atln-1, atp-2, atp-3, atx-2, B0250.3, bcas-2, bud-13, byn-1, C02F5.12, C05C8.7, C14C11.4,
C36A4.4, C37C3.2, C47G2.3, C49A9.9, C56A3.10, C56A3.9, cal-6, cap-1, cars-1, cars-2, cbd-1, cbp-1, ccm-3, cct-1, cct-2, cct-4, cct-5, cct-6, cct-7, cct-8, cdc-25.1, cdc-26, cdk-1, cgh-1, chc-1,
chs-1, clec-208, cmd-1, cogc-2, cogc-4, col-131, copa-1, copb-1, copb-2, copg-1, copz-1, cpsf-1, csn-2, csn-6, ctps-1, cyb-3, cyc-2.1, cyk-4, cyk-7, czw-1, D2005.1, dad-1, daf-9, dars-1, dgtr-1,
dhc-1, dhc-3, dlc-1, dut-1, dyn-1, E02H9.3, E03H4.8, eef-1A.1, eef-1G, eef-2, efr-3, eftu-2, egg-3, egg-6, egl-45, eif-1, eif-2Bdelta, eif-2beta, eif-2gamma, eif-3.B, eif-3.C, eif-3.D, eif-3.E, eif-3.I, epi-1,
erfa-1, erfa-3, etc-1, exos-9, F01G10.9, F21D12.2, F21D5.7, F22G12.3, F26C11.3, F29G6.1, F32D8.13, F32D8.5, F35C5.3, F37C12.14, F38A1.8, F40H6.6, F45G2.8, F49C12.12, F59H6.3, fars-1, fasn-1, fdps-1, fem-3, fib-1, gars-1,
gbf-1, gck-1, gfat-1, ggtb-1, gld-1, gld-2, glp-4, grl-10, H10D12.2, hel-1, his-47, his-57, his-61, his-65, his-68, hmg-3, hmgr-1, hrpr-1, hsp-1, hsp-4, hsp-90, iff-1, ifg-1, ima-3, imb-3,
ins-17, ints-4, inx-14, inx-8, inx-9, ipgm-1, itr-1, K06B9.2, K10F12.6, kars-1, kin-18, kin-19, lam-1, lam-2, lars-1, let-60, let-607, let-70, let-711, let-765, let-767, lin-3, lin-41, lin-45, lmn-1,
lpd-2, lpd-7, lpin-1, lsm-5, mcm-6, mog-5, mog-7, mrpl-47, mrps-10, mup-2, mup-4, nars-1, ndab-2, ned-8, nhr-112, nhr-23, nkb-1, nmt-1, noah-2, noca-1, nol-56, npp-10, npp-7, nsf-1, nspb-1,
nspb-2, nspb-3, nspb-4, nspb-5, nud-1, oma-1, oops-1, orai-1, ostb-1, ostd-1, paa-1, pab-1, pap-1, pars-1, pas-3, pas-4, pas-5, pas-6, pat-10, pat-3, pat-4, pbs-1, pbs-2, pbs-5, pbs-6,
pcf-11, pcn-1, perm-1, perm-2, perm-3, pigb-1, pitp-1, plc-1, plc-3, plrg-1, pop-1, ppk-1, prp-19, prp-38, prp-4, prp-8, ptc-1, ptc-2, R09E10.6, R186.3, R186.8, rab-1, rab-11.1, rab-5, rab-6.2,
ral-1, ran-1, ran-2, rars-1, rbx-1, rei-2, rga-3, ribo-1, rig-6, rike-1, rme-2, rme-8, rnr-1, rnr-2, rpb-11, rpb-2, rpc-2, rpc-25, rpl-10a, rpl-10L, rpl-11.1, rpl-12, rpl-13, rpl-14, rpl-15,
rpl-17, rpl-18, rpl-18A, rpl-19, rpl-21, rpl-22, rpl-23, rpl-23A.2, rpl-24, rpl-26, rpl-3, rpl-30, rpl-31, rpl-35, rpl-36, rpl-36A, rpl-39, rpl-4, rpl-5, rpl-6, rpl-7, rpl-7A, rpl-8, rpl-9, rplp-0,
rpn-1, rpn-2, rpn-3, rpn-6.1, rpn-7, rps-10, rps-11, rps-12, rps-13, rps-14, rps-15, rps-16, rps-17, rps-18, rps-19, rps-2, rps-20, rps-21, rps-23, rps-24, rps-26, rps-27A, rps-28, rps-29, rps-3,
rps-3A, rps-5, rps-6, rps-7, rps-8, rps-9, rpsa-1, rpt-1, rpt-3, rpt-4, rrsr-1, sar-1, sca-1, sec-12, sec-16A.1, sec-23, sec-24.1, sec-24.2, sec-5, sec-61.A, sftb-1, skp-1, slx-1, sly-1, smgl-1,
sna-3, snap-1, snap-29, snr-1, snr-2, snr-4, snr-5, snr-6, snr-7, spcs-2, spcs-3, spg-7, spin-2, sqt-1, sqv-4, srpa-68, srz-23, stt-3, syf-1, syf-3, syx-18, syx-4, syx-5, T01C3.11, T02H6.11,
T02H6.3, T04A8.7, T07A9.14, T07D10.8, T07G12.8, T11G6.5, T26G10.1, tads-1, tba-1, tbg-1, teg-4, tfg-1, thoc-2, tkr-3, tomm-40, tost-1, trcs-1, trd-1, trpp-3, ttr-14, txdc-9, uaf-2, uba-1, ubq-1, ubq-2,
ucr-1, unc-32, uri-1, vha-1, vha-10, vha-11, vha-12, vha-13, vha-14, vha-16, vha-17, vha-19, vha-2, vha-4, vha-8, vha-9, vps-4, vtip-1, W02A11.6, wee-1.3, Y32G9B.1, Y39B6A.49, Y48G8AL.7, Y51A2A.4, Y51H7C.41,
Y54G2A.15, Y54H5A.2, Y57E12AL.6, Y73B3A.18, Y73B3A.9, Y75B12A.1, ykt-6, ZC376.8, ZC434.4, zmp-2
